Organism: Homo sapiens
Source: DoRothEA, low-confidence levels D and E
Confidence scale: A (highest, curated) to E (lowest, predicted from motifs or co-expression)

Confidence E, positive mode of regulation (94):
ALKBH8, C10orf88, C5orf34, CARF, CASP8AP2, COQ5, COX11, DCAF17, EIF4ENIF1, ETFBKMT, FAM229B, GIN1, GOPC, GPALPP1, GPATCH2, GTPBP10, ICE2, KBTBD3, KRIT1, MBLAC2, MTNAP1, NSUN3, PTCD2, RAD51D, RPAP2,
RUFY2, SCYL3, SNAPC3, TASOR, TEFM, TFCP2, THAP6, TOGARAM1, TRIM23, TRIM68, TRMT10B, ZBED8L, ZFP14, ZFP28, ZFP30, ZFP82, ZKSCAN3, ZKSCAN4, ZMYM1, ZNF112, ZNF17, ZNF174, ZNF180, ZNF19, ZNF225,
ZNF226, ZNF253, ZNF260, ZNF268, ZNF322, ZNF347, ZNF383, ZNF391, ZNF415, ZNF418, ZNF420, ZNF45, ZNF461, ZNF501, ZNF510, ZNF527, ZNF543, ZNF544, ZNF546, ZNF549, ZNF563, ZNF566, ZNF568, ZNF569, ZNF570,
ZNF572, ZNF585A, ZNF585B, ZNF594, ZNF599, ZNF606, ZNF607, ZNF613, ZNF615, ZNF626, ZNF665, ZNF677, ZNF772, ZNF776, ZNF793, ZNF829, ZNF846, ZSCAN12, ZSCAN26

Transcription factor: ZNF790 (zinc finger protein 790)
